# HSFX1 (heat shock transcription factor family, X-linked 1)

Organism: Homo sapiens
Source: ChEA3 tissue library, cervix
Content: genes co-expressed with the factor in samples of this tissue

Co-expressed genes (300):
ENO2, TMEM47, CCDC110, CA9, ALX1, KIAA0319, TMEM164, ZNF395, EGLN3, ITGA5, TMEM221, SNX33, IGFBP6, HLA-U, IZUMO4, DEPDC7, ODAM, PIM1, CTA-253N17.1, NID2, NTS, FAHD2P1, SYDE1, RP11-298A10.2, HCG4B,
COL4A6, TBC1D3C, UBASH3A, SNX25P1, RHOT1P1, KDM3A, RP11-989E6.13, SLC6A8, GCLC, RAC1, SRMS, NDRG1, AC005943.2, PTPRR, RP11-242D8.2, GPRC5A, HK2, PPP1R3G, FOXF2, CDCA7L, NXPE2, TSPAN8, LOXL2, EPS8L3, PGK1,
SBK3, LUZP6, RP11-599J14.2, ALDOA, HHLA1, ABTB1, FOLR1, CCN5, TMPRSS3, IGFBP3, GAPDH, TFE3, PKM, HMGA1P8, RHPN2, MEGF6, APEX2, GRK5, TMEM185A, SLC27A3, PPFIA4, CALB1, REN, TRIM29, QSOX1,
CTD-2514C3.1, TMED10P2, MMP23B, OPTC, KRT10, ABCA10, GRB10, AL109927.1, SLC38A5, CCDC187, PTPRH, RP11-3B12.4, IL22RA1, FOXC1, IRGC, RP11-415I12.2, PANX2, PRKAR1B, AKAP12, SERPINF2, PSMD4P1, EEPD1, C1orf226, PHKA1, PRSS36,
PRSS41, RP13-104F24.3, TPBG, TCAF1P1, C13orf42, SLC6A7, SLC9A2, PLEKHA6, CIDEB, PPP1R3C, UBE2FP1, RP11-242D8.3, F8A1, CACNG6, EPDR1, RP11-572P18.1, SEPTIN10, GARIN5A, MUC13, MT4, LSM14A, RTF1, BCHE, RP11-565P22.6, CARD6,
OSBP2, EVPLL, FTH1P15, PHETA1, LDHA, GNMT, SMOX, NOL3, BANF1P2, NDST4, GBE1, GABRR2, RPS28P7, MSN, AC018641.7, PSCA, RP11-545J16.1, PLP2, SMS, CTC-756D1.1, UROC1, SLC6A10P, RHAG, RPL22P19, SLC2A1,
FA2H, CREB3L3, LRRK1, KRT16P1, RP13-254B10.1, RP11-229P13.27, INTS4P2, ANGPTL4, IRAK1, PDCD6IP, FNDC11, ANKRD24, AGPAT2, CLIC5, ELF3, RCOR2, STXBP6, RP11-66N11.6, RNF208, AC016577.1, PTK6, CD55, S1PR4, BORCS8-MEF2B, TSPAN15,
C11orf86, APOC3, ZNF229, KLK1, ACE2, FTH1, SEMA4B, ALOX15B, AC006449.1, AC006449.2, PIGT, ANKRD30A, PRPS2, CD164, COMMD7, ABHD17C, KCNJ5-AS1, PDIA3P2, NBPF4, AC021106.1, MPZL2, WIPI2, FO538757.1, DHRS7C, AC234582.1,
SCAMP2, MXI1, IFITM10, SCNN1D, CLU, EFL1, RP11-277P12.6, CTD-2318O12.1, CHMP4B, DLG3, NUS1P1, ABCG1, SLC44A3-AS1, MED14, HPS3, WFDC10B, PFKFB4, PFKP, RP11-551L14.7, VPS39, RPS2P5, XXBAC-BPG170G13.31, FZD10, CFB, IL33R,
S100A16, RP11-730A19.9, C8orf58, PATL1, INO80B-WBP1, RP11-799D4.1, PFKFB1, GAGE12B, SLC1A1, CYMP, BMP6, BMS1P11, RP4-669L17.8, ESYT2, DSTNP1, ARMCX5, PPP6R1, TMEM158, GABRP, EEF2, RP11-537E18.1, CDK5R2, TNFRSF1A, AL135787.1, SEZ6L2,
WIZ, SLC39A6, GKN1, AC004057.1, SMAP1, PRR15, PTGES, UBQLN4, RPLP0, SPTBN4, NTSR2, WDR54, OR7E7P, EEF1A1, ZNF784, PDE2A, RTRAF, RP11-274B21.4, SERPINB6, PPP1R11, HSPD1P16, ARFGEF3, ZNF497, RP11-22B23.2, ARMCX6,
RP11-677M14.5, CST3, FAM241B, ZIC3, TSC22D4, AC005154.8, MGMT, OCRL, KLRK1, RP4-800G7.1, OR10AE1P, ATG13, FGF17, MPZL1, SH3KBP1, SPINDOC, ALG1L6P, KCNH5, PAQR5, CTTN, CPNE9, TPM3P6, PLAT, AC090505.5, ZBTB12
